Kyphosis (MP:0000160)
Mus musculus, Enrichr library KOMP2 Mouse Phenotypes 2022

Set type: genes associated with a phenotype
Resource: https://www.mousephenotype.org/

Genes (20):
- Bbip1 (BBSome interacting protein 1)
- Prss54 (serine protease 54)
- Sik3 (SIK family kinase 3)
- Rnf148 (ring finger protein 148)
- Ak7 (adenylate kinase 7)
- Ropn1l (ropporin 1-like)
- Cer1 (cerberus 1, DAN family BMP antagonist)
- Calb1 (calbindin 1)
- Krt72 (keratin 72)
- Wdr37 (WD repeat domain 37)
- Fam221a (family with sequence similarity 221, member A)
- Bmp6 (bone morphogenetic protein 6)
- Zc2hc1c (zinc finger, C2HC-type containing 1C)
- Fgf14 (fibroblast growth factor 14)
- Tram2 (translocating chain-associating membrane protein 2)
- Mfng (MFNG O-fucosylpeptide 3-beta-N-acetylglucosaminyltransferase)
- Arg2 (arginase type II)
- Slc20a2 (solute carrier family 20, member 2)
- Tpte (transmembrane phosphatase with tensin homology)
- Kcnv2 (potassium channel, subfamily V, member 2)
